adult ellipsoid body ring neuron R4
Drosophila melanogaster, Alliance of Genome Resources curated wild-type expression

R-neuron that arborizes only in the outer central domain of the ellipsoid body (Renn et al., 1999; Omoto et al., 2018). Arborizing branches enter the ellipsoid body from the periphery and extend inwards, centripetally (Hanesch et al., 1989; Omoto et al., 2018).

Identifier: FBbt:00003653
Synonyms: ebR4; ER4; R4 neuron
Parent terms: is a adult ellipsoid body R-neuron
Child terms with annotated genes: adult ellipsoid body ring neuron R4m (5); adult ellipsoid body ring neuron R4d (6)

Genes expressed here (7):
- Alp4 (Alkaline phosphatase 4): (adult stage, in situ reporter) PMID:10512977; (adult stage, in situ reporter) PMID:17299758; 2 more
- D (Dichaete): (adult stage, immunohistochemistry) PMID:22648855
- drk (downstream of receptor kinase): (adult stage, immunohistochemistry) PMID:19244537
- FMRFa (FMRFamide): (adult stage, in situ reporter) PMID:10512977
- ftz (fushi tarazu): (adult stage, in situ reporter) PMID:24012317
- Poxn (Pox neuro): (adult stage, in situ reporter) PMID:31285267
- SLC5A11 (Sodium/solute co-transporter-like 5A11): (adult stage, in situ reporter) PMID:23542692; (adult stage, in situ reporter) PMID:27397890

Further genes annotated to more specific terms (6):
- 5-HT7 (5-hydroxytryptamine (serotonin) receptor 7)
- ccb (central complex broad)
- ChAT (Choline acetyltransferase)
- Dop1R1 (Dopamine 1-like receptor 1)
- lilli (lilliputian)
- Nmdar2 (NMDA receptor 2)
